Disease: immunodeficiency 32B
Species: Xenopus laevis
Database: Alliance of Genome Resources disease annotations
Description: A monocyte, dendritic cell, and NK cell deficiency characterized by defects in monocyte, dendritic cell, and natural killer (NK) cell development or function resulting recurrent infections particularly viral nfections that has material basis in homozygous or compound heterozygous mutation in the IRF8 gene on chromosome 16q24.1.
Identifier: DOID:0111985
Synonyms: IMD32B; IMMUNODEFICIENCY 32B, MONOCYTE AND DENDRITIC CELL DEFICIENCY, AUTOSOMAL RECESSIVE; IRF8 DEFICIENCY, AUTOSOMAL RECESSIVE; monocyte and dendritic cell deficiency, autosomal recessive
Parent terms: is a autosomal recessive disease; is a monocyte, dendritic cell, and NK cell deficiency; is a leukocyte disease
Evidence codes: IEA electronic annotation

Associated genes (2):
- irf8.L (interferon regulatory factor 8 L homeolog): implicated via orthology, IEA based on IRF8 (Hsa)
- irf8.S (interferon regulatory factor 8 S homeolog): implicated via orthology, IEA based on IRF8 (Hsa)
